16597596-TableS1-4
Homo sapiens, Harmonizome dataset GeneSigDB Published Gene Signatures

Study: PMID:16597596
Link: http://genesigdb.org/genesigdb/signaturedetail.jsp?signatureId=16597596-TableS1-4
Set type: PubMedID
Association: gene-PubMedID associations by PubMedID of publication reporting gene signature
Measurement: association by data aggregation

Genes (42):
STMN1, UNG, ODC1, NASP, CHEK2, COPS5, HPGD, PMVK, CD34, TRIP13, SNU13, ILF3, MCM3, CCT7, MYOM2, PMS1, EIF2S1, HPGDS, POLR2H, RPP40, PCNA, ZMYND11, POLR2F, CCT3, HOXA10,
DNAJC9, ACYP1, GART, FAM216A, PARP1, CDK4, POP1, CDC45, NME1-NME2, SAMM50, PSMB5, VDAC3, HNRNPAB, MCM2, RRP1B, FARSA, KIFAP3
